Organism: Canis lupus familiaris
Source: Gene Ontology annotations
Aspect: biological process
Further genes annotated only to more specific terms: 1846
Evidence codes: IBA biological aspect of ancestor; IEA electronic annotation

Genes annotated directly (1):
- GDPGP1 (GDP-D-glucose phosphorylase 1): involved in, IBA; IEA

Genes annotated directly: involved in, IEA (49):
- A0A8I3N7J8
- A0A8I3NXX5
- A0A8I3P4D6
- A0A8I3RZU6
- AGER (advanced glycosylation end-product specific receptor)
- ALOX5 (arachidonate 5-lipoxygenase)
- APOA4 (apolipoprotein A4)
- APOD (apolipoprotein D)
- BCL2L1 (BCL2 like 1)
- BCL3 (BCL3 transcription coactivator)
- CSF1R (colony stimulating factor 1 receptor)
- CUL3 (cullin 3)
- DEFB118 (defensin beta 118)
- DEFB121 (defensin beta 121)
- DEFB122 (beta-defensin 122)
- DEFB123 (defensin, beta 123)
- DEFB125 (defensin beta 125)
- DEFB128 (defensin beta 128)
- DEFB135 (defensin beta 135)
- DERL1 (derlin 1)
- DNAJA3 (DnaJ heat shock protein family (Hsp40) member A3)
- EIF2AK1 (eukaryotic translation initiation factor 2 alpha kinase 1)
- EPHA2 (EPH receptor A2)
- EPO (erythropoietin)
- F7 (coagulation factor VII)
- F9 (coagulation factor IX)
- GGT5 (gamma-glutamyltransferase 5)
- HDAC6 (histone deacetylase 6)
- HYOU1 (hypoxia up-regulated 1)
- IFNB1 (interferon beta 1)
- IKBKE (inhibitor of nuclear factor kappa B kinase subunit epsilon)
- IL1A (interleukin 1 alpha)
- MAP1LC3C (microtubule associated protein 1 light chain 3 gamma)
- MAP2K7 (mitogen-activated protein kinase kinase 7)
- MLH1 (mutL homolog 1)
- MUTYH (mutY DNA glycosylase)
- NFAT5 (nuclear factor of activated T cells 5)
- NUDT15 (nudix hydrolase 15)
- P2RX4 (purinergic receptor P2X 4)
- PINK1 (PTEN induced kinase 1)
- RASA3 (RAS p21 protein activator 3)
- REST (RE1 silencing transcription factor)
- STXBP4 (syntaxin binding protein 4)
- TIGAR (TP53 induced glycolysis regulatory phosphatase)
- TMEFF2 (transmembrane protein with EGF like and two follistatin like domains 2)
- UBXN6 (UBX domain protein 6)
- UHRF1 (ubiquitin like with PHD and ring finger domains 1)
- WIPI2 (WD repeat domain, phosphoinositide interacting 2)
- YARS1 (tyrosyl-tRNA synthetase 1)

GO term: response to stress
Any process that results in a change in state or activity of a cell or an organism (in terms of movement, secretion, enzyme production, gene expression, etc.) as a result of a disturbance in organismal or cellular homeostasis, usually, but not necessarily, exogenous (e.g. temperature, humidity, ionizing radiation).
Identifier: GO:0006950
Parent terms: is a response to stimulus
Child terms with annotated genes: response to hypoxia (86); response to ischemia (10); muscle hypertrophy in response to stress (1); defense response (652); response to osmotic stress (26); response to oxidative stress (183); response to sterol depletion (7); response to heat (43); response to cold (13); response to wounding (160); negative regulation of translational initiation in response to stress (1); positive regulation of translational initiation in response to stress (1); cellular response to stress (1026); multicellular organismal response to stress (19); response to fluid shear stress (15); response to topologically incorrect protein (73); response to starvation (118); response to nitrosative stress (4); response to hydrostatic pressure (3); response to hyperoxia (2); response to caloric restriction (1); stress response to metal ion (13); stress response to acid chemical (1)
